# Teratozoospermia

Organism: Homo sapiens
Source: Comparative Toxicogenomics Database

Marker or mechanism genes (4):
- NECTIN3 (nectin cell adhesion molecule 3): PMID 28689229
- NECTIN2 (nectin cell adhesion molecule 2): PMID 28689229
- ATG5 (autophagy related 5): PMID 37506864
- NOS3 (nitric oxide synthase 3): PMID 29983398

Therapeutic target genes (1):
- YTHDC2 (YTH N6-methyladenosine RNA binding protein C2): PMID 34822792

Identifier: MESH:D000072660
